quercitrin TTD 00010444
Homo sapiens, Enrichr library DSigDB

Set type: genes related to a drug: targets, kinase assay hits, perturbation signatures and literature links
Resource: http://tanlab.ucdenver.edu/DSigDB/DSigDBv1.0/

Genes (11):
- POLI (DNA polymerase iota)
- ALPI (alkaline phosphatase, intestinal)
- AKR1B1 (aldo-keto reductase family 1 member B)
- ABL1 (ABL proto-oncogene 1, non-receptor tyrosine kinase)
- GFER (growth factor, augmenter of liver regeneration)
- PAFAH1B3 (platelet activating factor acetylhydrolase 1b catalytic subunit 3)
- RIN1 (Ras and Rab interactor 1)
- P4HB (prolyl 4-hydroxylase subunit beta)
- GSK3A (glycogen synthase kinase 3 alpha)
- POLK (DNA polymerase kappa)
- PSIP1 (PC4 and SRSF1 interacting protein 1)
